Organism: Danio rerio
Source: Gene Ontology annotations
Aspect: biological process
Evidence codes: IBA biological aspect of ancestor; IEA electronic annotation

Genes annotated directly (4):
- lipea (lipase E, hormone sensitive type a): involved in, IBA; IEA
- lipeb (lipase E, hormone sensitive type b): involved in, IBA; IEA
- lpl2a (lipoprotein lipase 2 a): involved in, IBA
- lplb (lipoprotein lipase b): involved in, IBA

GO term: triglyceride catabolic process
The chemical reactions and pathways resulting in the breakdown of a triglyceride, any triester of glycerol.
Identifier: GO:0019433
Synonyms: triacylglycerol catabolic process; triacylglycerol catabolism; triglyceride breakdown; triglyceride catabolism; triglyceride degradation
Parent terms: is a triglyceride metabolic process; is a acylglycerol catabolic process
